haemodialysis
Homo sapiens, Harmonizome dataset GeneRIF Biological Term Annotations

Set type: biological term
Association: gene-biological term associations from literature-supported statements describing functions of genes
Measurement: association by literature curation

Genes (21):
HAMP, NPPB, IL10, PROZ, IL6, SOST, SLC11A2, TNNT2, ENPP1, KL, LCN2, F2, CAT, SERPINC1, CD40LG, HSPA1A, MMP2, MGP, CTLA4, HSPB1, TIMP2
